Organism: Homo sapiens
Source: GeneSigDB
Tissue: Viral
Study organism: Human
Platform: affy_HG-U95Av2
Source paper: PMID 17823660, TableS21

Genes (458):
AQP3, HDC, AC110814.1, MT1G, TP53I11, TBCD, CLEC10A, CXCL10, CSF2RA, FEZ1, HTRA1, BRCA2, PRKAB1, CFP, RSAD2, CFD, LARGE1, P2RY14, SCGB2A2, MYL6, SAA1, H2BC13, MALL, LDLRAD4, ST8SIA1,
MEG3, RARRES1, LTB4R, DR1, MT1H, GBP2, CEP152, TTLL1, POU6F2, SUGP1, RP5-886K2.3, FHL1, SDC2, DAP, HS2ST1, GPC3, SERPINF1, ECM2, CPZ, MAP4, TPSD1, SERPINB5, NOP16, GRAP2, SOX13,
IFITM3, CREB3L2, PTP4A1, COL14A1, MR1, SNPH, LMO1, GPD1, BRD2, LPL, MYH11, ADARB1, IGF2, IL1RN, GADD45B, JCAD, CDK14, PIAS2, IGF1, H2BC21, BTG3, DYNLL1, H2BC5, DAB2, GMPR,
NGFR, CCT4, TGFBI, IFI16, PIP, CCL17, STX6, H2AC6, NMI, BTRC, H2BC15, CTD-2165H16.1, COMP, F5, IFI6, CRYBG3, IFITM1, ACO1, MX2, OVGP1, GJA9, GPRC5B, SLC46A3, RIN1, GGCT,
AOC3, GUCA1A, CD1C, RECK, CYP7A1, CYP2J2, CLEC3B, EIF4G2, FBLN1, FABP4, ANK2, STAT1, PLCH2, CD1B, ISG20, LILRA3, IFI35, CLN5, PADI2, PDPN, DESI1, NTRK2, IL5, CASP3, DPT,
NOS2, PFDN6, IRF1, BBOX1, TFAP2C, FCMR, PLIN1, DNAJB6, ERH, IFI27, ITPR1, NEB, DSG1, KCNJ15, MMP2, STS, DAPK1, PLAGL1, CMA1, CPA3, SEMA5A, ALDH3B2, CCR6, CTNND1, DNAJA1,
ANKRD28, ITPKB, DEGS1, HEXA, RP11-54O7.14, LAMA2, PLSCR1, PAH, OAS1, PRKCQ, HMGCS2, RCC1, KRT10, ZNF783, C7, EMP2, SEPTIN11, NMU, HIRA, AIM2, IRF7, ZNF37A, TNK2, FGFR1, TGM2,
PCOLCE, SERPINB8, NFATC2IP, DUSP14, SAR1A, AL121833.1, EIF2S1, PTH1R, BMERB1, CCHCR1, SECTM1, CA6, TOMM7, IFIT3, OAS2, CTIF, IFI44, PTPN13, CKMT1A, TYMP, CHST3, STMN2, CILP, CLEC2D, PSME2,
KIF3B, PLCE1, TNXA, MAP7, RASSF1, CDC42EP3, RBCK1, HRAS, SERPINA5, SCGB2A1, MYRIP, GADD45A, MAPRE2, MRC1, GPER1, DNM1, CASP1, PSMC2, NEAT1, TAP2, CLDN5, ATP10B, PPARG, TTLL5, CDHR1,
LAIR2, HSBP1, ENTPD4, CDC42, MSC, MFAP4, PTPRZ1, TPI1, TAP1, FBXL2, TMEM87A, MIR24-1, KIAA0513, BGN, FBLN2, RP11-446E9.1, PDE4DIP, IFI30, FOLR2, PCBP2, NINL, CKMT2, ADIPOQ, ABHD14A, HES1,
KLF10, F13A1, SCO2, CA12, MTDH, MMP14, MARCO, GTF3C1, LGALS3BP, FUCA1, ACOX3, NTRK3, CCNE2, CBR1, LILRA6, SVEP1, CDK7, JUNB, RAN, YARS1, CP, HLA-B, TUBB2B, ZNF266, H2BC12,
AKR1B1, ALG13, PLD1, PHB1, CCL18, DDAH2, B2M, TPM2, MT3, CLEC2B, TTC39A, CCN5, MON2, PDGFRL, KRT6A, LDHA, HEPH, WARS1, PTPN3, ADH1B, F8, LRRC17, NAGA, SEPTIN6, PPP2R5E,
FZD1, FBLN5, DYNLT3, CASP7, MT1JP, ZNF101, ISLR, UBC, ABCA8, RASGRP2, CCN6, TENM1, MXRA8, TMEM63A, DSP, EML1, NCALD, CHRDL1, RRAGD, ARHGEF6, KRT5, ST3GAL1, PCGF2, STARD5, HMGCR,
FCGR2B, TESK2, CAND2, PSMA3, LY6E, NOVA1, FRZB, HR, H1-2, VEGFC, PCDH1, IFI44L, ZNF185, MXRA7, ANXA8, SCGB1D2, GSTM5, CD1E, CCNE1, MAK16, OSR2, PSMC1, MNAT1, MAP2, SLC31A2,
MTREX, ACOX2, EFEMP2, YWHAZ, PUM3, CA2, EIF4G1, TUBB4B, ELN, AL121753.1, FBN1, SV2B, IDO1, GNE, EXOSC2, PMS2P3, DCTN5, RGPD6, KCTD7, ITFG2, TCF3, MT1B, RAMP1, KATNA1, ZMYND8,
PSMA1, ABCA6, CXADR, ADAM28, RHOBTB1, RELN, MX1, H2AC16, H2AC19, SRPX, CCL13, MYO7A, KRT1, CLCA2, SCARB2, DDR1, VSNL1, H2BC4, ENTPD1, FOS, PIP4K2A, AMOT, CCL27, PRAF2, DHCR24,
DST, COL1A2, PTPN9, SLIT3, ABCC3, GBP1, PRDX6, DYNLT1, CPE, AKR1C3, N4BP1, MT1F, IL11RA, OLFML1, UCHL3, CLTB, CD86, FADS1, ZNF423, IFIT1, ATOX1, PFDN4, PTHLH, LMNB1, TNNT1,
MAP4K1, CFB, H2BC6, GLCE, ERBB3, APOD, ISG15, HLA-A, TFF3, MYC, RTN1, INPP1, KHDRBS3, ATP6V1B2, PLAAT4, NAAA, NBAS, LY86, RNASE1, ENPP4, CRYZ, CKAP4, GNAQ, S100A8, TIMM17A,
EEF1AKMT3, COL6A1, UBE2L6, KRT2, ATXN3, GJB5, CDH1, CTSG

Signature: Viral_Urosevic07_495genes
Supplementary Table 2. Differentially Expressed Genes 0 vs 3
